# ISL1 (ISL LIM homeobox 1)

Organism: Homo sapiens
Source: ChEA3 tissue library, endocrine glands
Content: genes co-expressed with the factor in samples of this tissue

Co-expressed genes (300):
PSCA, NXPH4, PRRT4, DSG1, HMGCS2, LRRC31, SRMS, RP11-81M19.3, RP11-342M1.7, SLC44A4, CFD, RETSAT, MOGAT2, OR7E121P, GLP1R, ENTPD5, TRIM51BP, SLC38A4, RAC3, RP1-172H20.4, MTUS2, ASCL2, KCNK7, TRIM51EP, WFDC5,
HPDL, TMEM238L, HMGN2P47, SLC16A13, RASL11B, CNN2P8, SH3GL2, DPYSL4, XK, FAT2, SYT7, HSDL2, FCRLB, F5, OR7E91P, ROPN1B, RP11-656G20.1, PDE1B, MFAP3L, TRIM29, CRTAC1, CLDN8, DUX4L50, HR, RP11-163O19.8,
LRRIQ4, ITLN1, TMEM139, OR7E108P, RNF2, HSD11B2, MYCN, ACSM5, OR7E116P, GABRG1, SLC39A8, GNPNAT1, SDCBP2, PABPC4, PDSS1, SAMM50, CYP4F12, BLK, MYCL, NARS2, TSPAN11, NUS1P2, CDC7, SLC19A1, TMEM191A,
PXMP2, FAM86C1P, WDR77, RP11-529A4.7, RP11-326L17.1, CES2, TMEM191B, GSTM3, ERLEC1P1, SORD, ASS1, ANKRD18EP, TRABD2B, TREH, SETMAR, RP11-423H2.1, AC009237.2, RGS20, SLC6A3, TSGA10IP, RP11-777B9.5, RXYLT1, GJB6, CBR3, ANKRD18B,
GYS1, MAP7D3, DDX43P3, FAM47DP, LRRC71, KANK4, ANXA8L1, RP11-403I13.9, WASHC2FP, AC131097.4, TLDC2, ADIRF, SEMA5A, ACADS, RP11-365H23.1, OVOL1, DPH3, RCN1, PDE4DIPP4, RP11-629F19.1, ALX4, PPP2R3A, RPL12P15, SNAPC5, RP11-553K23.2,
ANXA8, ALDH4A1, FKBP4, EXO5, NPM1P23, SCGB1A1, SH3RF2, EIF2S3, CFAP47, TMED6, SUV39H1, RPL23AP87, RP11-404P21.8, SAC3D1, WASHC2EP, GJB5, EEF2KMT, MRPL36, RP11-752P2.2, INCENP, ACAA1, CCNF, TEX15, AC023908.1, ADGRB2,
TMEM191C, SSX2, FTCDNL1, PAICS, OR7E158P, SAPCD2, SRPK1, GNPDA2, USP31, LIPI, MYBL1, USP43, MMEL1, TXNDC2, TWIST2, AQP7, LLNLR-271C9.1, CHSY3, ST3GAL1P1, BOLA2P2, SORD2P, TSSK6, PGM2, MIX23P1, RP11-167N24.3,
PFN1P4, AGMAT, ZNF629, FA2H, SLCO5A1, ZDHHC20, GRIK2, RDH14, CNTNAP3, CEP164P1, BDKRB2, AHCY, OR7E104P, PTGER4P2, EYA4, GPR55, RPL17P26, PCTP, HNRNPA1P65, API5, RP11-453D16.2, CBX1P1, SH3BP1, RPS27AP2, SSX4,
SSX4B, KIF18B, AC004980.8, KLHL31, RP4-603I14.3, PSMD8P1, IPPKP1, BCL9L, RPL37P1, SERTM2, NOP14, RP11-748L13.7, RP11-748L13.2, U66059.29, ZCCHC18, RP11-126O22.9, RP1-56K13.6, POTEB, PRSS59P, ZNF92, RP11-417J1.3, RP11-813P10.2, YWHAZP3, SPCS2P1, MT1DP,
RPL35AP32, CCR12P, TNPO3, CSE1L, RPS20P5, SLC27A4, BSG, PRR25, FABP5P1, MTND4P5, SRD5A2, CTD-2528L19.3, SP3P, SP140, MTND1P27, ADO, CIR1P1, LRRC20, CTD-3107M8.1, GPR180, OR5F1, GPR63, KATNAL1, TEDDM2P, RAB43,
CBX1P3, RP11-83M16.1, AC090958.5, BTF3L4P4, RP11-169K17.2, TMEM270, RP11-145E5.5, KRTAP10-6, RP4-654H19.2, OSTCP1, ADH5P4, RTN4RL1, EIF4BP8, OR1K1, SAGE4P, OR7E14P, PABIR1, RP11-550C4.4, AURKA, RP11-49G2.4, RPL37AP1, SNRPGP10, RP11-368J22.2, PPIAP27, CFAP99,
RNASE13, RPSAP66, RP11-777B9.4, GABRB1, OR52N4, DRD5, RP11-432F4.2, DQX1, CDRT15, B3GALT5, SOX8, CH17-8C20.5, RP11-401N16.2, RPL17P25, TAF5L, CCDC175, CFL1P6, RP11-486O13.3, AC108448.2, FAM187A, CH17-478G19.2, NUDCD1, TMPO, SEMA3E, FOXC1
